congenital myasthenic syndrome 12
Rattus norvegicus, Rat Genome Database disease ontology annotations

A congenital myasthenic syndrome characterized by autosomal recessive inheritance of onset of proximal muscle weakness in the first decade that generally responds well to acetylcholinesterase inhibitor treatment that has material basis in homozygous or compound heterozygous mutation in the GFPT1 gene on chromosome 2p13.

Identifier: DOID:0110660
Synonyms: CMS12; CMSTA1; congenital myasthenia 12 with tubular aggregates; Myasthenic Syndrome, Congenital, with Tubular Aggregates 1
Parent terms: is a autosomal recessive disease; is a congenital myasthenic syndrome
Evidence codes: ISO sequence orthology; ISS sequence or structural similarity

Genes annotated directly (1):
- Gfpt1 (glutamine fructose-6-phosphate transaminase 1): ISO from OMIM; ISO from ClinVar PMID:16199547; ISS from MouseDO
